Tabanus yao: curated Gene Ontology annotations
Source: UniProt-GOA
Evidence codes: EXP inferred from experiment; IDA direct assay; ISS sequence or structural similarity

hyaluronan catabolic process (biological process, GO:0030214)
- E0XKJ9 (Hyaluronidase Tab y 2.0101): involved in, IDA PMID:20608917

hyalurononglucosaminidase activity (molecular function, GO:0004415)
- E0XKJ9: enables, IDA PMID:20608917

extracellular region (cellular component, GO:0005576)
- C8YJG5 (Tabinhibitin 10): located in, ISS
- C8YJB4 (Vasotab-TY3): located in, EXP PMID:19531497
- C8YJ94 (Tabkunin 2): located in, EXP PMID:19531497
- C1IBZ2 (Vasotab-TY1): located in, ISS
- C8YJG3 (Tabinhibitin 8): located in, ISS
- C1IBY2 (Tabinhibitin 1): located in, EXP PMID:18087067
- C1IBY3 (Tabinhibitin 2): located in, EXP PMID:18087067
- C8YJA0 (Tabinhibitin 5): located in, EXP PMID:19531497
- C1IBY4 (Tabkunin 1): located in, EXP PMID:18087067; located in, EXP PMID:19531497
- F8QQG5 (Tablysin 15): located in, EXP PMID:21475772
- C8YJ97 (Tabkunin 5): located in, ISS
- C8YJB3 (Vasotab-TY2): located in, EXP PMID:19531497
- C1IBZ3 (Tabimmunregulin 1): located in, EXP PMID:18087067
- C8YJA2 (Tabinhibitin 7): located in, EXP PMID:19531497
- C8YJA1 (Tabinhibitin 6): located in, EXP PMID:19531497
- C8YJ95 (Tabkunin 2): located in, EXP PMID:19531497
- C8YJ98 (Tabinhibitin 3): located in, EXP PMID:19531497
- C8YJG4 (Tabinhibitin 9): located in, ISS
- C1IBY0 (Tabserin): located in, EXP PMID:18087067
- C8YJ99 (Tabinhibitin 4): located in, EXP PMID:19531497
- C1IC04 (Tabimmunregulin 12): located in, EXP PMID:18087067
